Cell type: Fibroblast, Bone
Species: Mus musculus
Database: CellMarker 2.0
Cell Ontology: CL:0000057
Papers: Cellular Heterogeneity and Lineage Restriction during Mouse Digit Tip Regeneration at Single-Cell Resolution. Developmental cell 2020 (PMID 32097654)
Tissue: Bone
Condition: normal

Marker genes (3):
- Msx1 (msh homeobox 1): experiment (PMID 32097654)
- Prrx1 (paired related homeobox 1): experiment (PMID 32097654)
- Vim (vimentin): experiment (PMID 32097654)
